GO term: respiratory burst involved in defense response
Species: Danio rerio
Database: Gene Ontology annotations
Description: A phase of elevated metabolic activity, during which oxygen consumption increases made as part of a defense response ; this leads to the production, by an NADH dependent system, of hydrogen peroxide (H2O2), superoxide anions and hydroxyl radicals.
Identifier: GO:0002679
Parent terms: is a immune effector process; is a respiratory burst; part of defense response
Child terms with annotated genes: respiratory burst after phagocytosis (1)
Aspect: biological process
Evidence codes: IMP mutant phenotype

Genes annotated directly (1):
- cftr (CF transmembrane conductance regulator): acts upstream of or within, IMP PMID:20732993

Further genes annotated to more specific terms (1):
- cybc1 (cytochrome b-245 chaperone 1)
